# positive regulation of protein localization to kinetochore

Organism: Candida albicans SC5314
Source: Gene Ontology annotations
Aspect: biological process
Evidence codes: IEA electronic annotation

Any process that activates or increases the frequency, rate or extent of protein localization to kinetochore.

Genes annotated directly (1):
- RIM111: acts upstream of or within, IEA

Identifier: GO:1905342
Synonyms: positive regulation of protein localisation to kinetochore; up regulation of protein localisation to kinetochore; up regulation of protein localization to kinetochore; up-regulation of protein localisation to kinetochore; up-regulation of protein localization to kinetochore; upregulation of protein localisation to kinetochore
Parent terms: is a positive regulation of protein localization; is a regulation of protein localization to kinetochore
Regulates: positively regulates protein localization to kinetochore
